# Fibroblast, Testis

Organism: Mus musculus
Source: CellMarker 2.0
Tissue: Testis
Condition: normal

Marker genes (4):
- Col1a1 (collagen, type I, alpha 1): experiment (PMID 31729367)
- Col3a1 (collagen, type III, alpha 1): experiment (PMID 31729367)
- Dlk1 (delta like non-canonical Notch ligand 1): experiment (PMID 31729367)
- Pdgfra (platelet derived growth factor receptor, alpha polypeptide): experiment (PMID 31729367)

Cell Ontology: CL:0000057
Papers: Sertoli cell-only phenotype and scRNA-seq define PRAMEF12 as a factor essential for spermatogenesis in mice. Nature communications 2019 (PMID 31729367)
